GO term: regulation of translation at presynapse, modulating synaptic transmission
Species: Rattus norvegicus
Database: Gene Ontology annotations
Description: Any process that modulates synaptic transmission by regulating translation occurring at the presynapse.
Identifier: GO:0099577
Parent terms: is a presynaptic modulation of chemical synaptic transmission; is a regulation of translation at synapse, modulating synaptic transmission; is a regulation of translation at presynapse
Aspect: biological process
Evidence codes: IBA biological aspect of ancestor; IDA direct assay; IMP mutant phenotype

Genes annotated directly (3):
- Fmr1 (fragile X messenger ribonucleoprotein 1): involved in, IDA (occurs in glutamatergic synapse; occurs in spinal cord) PMID:24709664; IMP (occurs in glutamatergic synapse; occurs in spinal cord) PMID:24709664; IBA
- Fxr1 (FMR1 autosomal homolog 1): involved in, IBA
- Fxr2 (FMR1 autosomal homolog 2): involved in, IBA
